PMC6592166-thnov09p4141s4.xlsx-LC501 Down 190 sigGenes log2TE-geneSymbol
Homo sapiens, Enrichr library Rummagene signatures

Study: PMC6592166
Set type: gene sets mined from supplementary tables of open-access papers
Resource: https://rummagene.com/

Labelled down (210):
GFM1, GGH, ENPEP, ADH1C, UGP2, HSPE1, ECI2, IPO7, COPB1, SLC41A2, IFIT3, DBT, UBE2B, CCDC47, CALM2, WASHC4, PLS1, CPB2, SEC62, FXR1, HSD17B12, COX7A2, ESD, PBLD, MYO1B,
PIGK, PFN2, UGT2B7, UBA6, ATL2, ITPR2, EIF2A, RORA, H4C1, H4C4, ATP5MK, ADH1A, DHX40, ECHDC1, VPS13A, DSG2, RAB2A, AKR1C3, IFIH1, WDR36, CRYZ, RPS6KA3, SKIC3, DPP4, F13B,
PLEKHA5, PDE4B, CXCL10, H4C8, H4C14, BCHE, OTC, DMD, CSDE1, SLC38A4, LEPR, UGT2A3, AKR1C1, TRMT10C, DCPH1, POLR1F, UGT2B15, ACSS3, LIN7C, NEDD4, HSD11B1, FNDC3A, TMED5, UBE2K, EIF2AK4,
MPDZ, SLC40A1, CTH, TNPO1, YTHDF3, DNAJB9, H4C11, STEAP1, IQGAP2, A1CF, UGT2B4, KRIT1, CKAP2, SLCO1B1, MRPL39, TPP2, FMO5, ADH4, DLGAP5, CPNE3, NBN, UFL1, ABCB11, GLYAT, CAND1,
QSER1, IREB2, LECT2, HLTF, GLO1, STEAP2, SLC2A2, COX7A2P2, ATP6V1A, CTNNAL1, CFL2, AKR1C4, CDKN3, PANK3, RANBP3L, STEAP1B, SSX2IP, H4C16, PRDX3, APC, TMEM106B, SH3BGRL2, CHMP2B, RAP2C, MAOA,
RANBP6, ARL6IP5, ALCAM, MRPS35, SLCO1B7, HNMT, SC5D, LACTB2, AKR1C2, H4C5, UGT2B17, SULT1B1, TMEM254, THRB, MRPL47, BRAF, LMBRD1, MEMO1, H4C2, UGT2B11, BAAT, SELENOF, ITPRID2, CD320, HIBADH,
FRRS1, TXN, HSD17B11, NOL11, COPS4, ACADSB, UGT2B10, DERA, SEPSECS, RAB18, VPS26A, CCNG1, DIO1, SAR1B, PPM1A, MRPL40, H4C15, MET, PTPN4, RIDA, H4C9, SCAMP1, ADH1B, ADK, NADK2,
MCFD2, ZFYVE16, LIPA, ECT2, UAP1, PTP4A1, RICTOR, H4C13, PDK4, IBTK, BBS10, BLZF1, AP3M1, SLC1A2, LARP4, SLCO1B3, APPL1, NCOA4, CDK1, MAT2B, PLS3, UGT2B28, SCOC, GHITM, ETNPPL,
GHR, ZMPSTE24, PCNP, CCAR1, STT3B, ANGPTL3, H4C3, H4C12, TMEM123, H4C6
